# igf-1 signaling pathway

Organism: Homo sapiens
Source: Harmonizome dataset Biocarta Pathways
Set type: pathway
Association: protein-pathway associations from curated pathways
Measurement: association by literature curation

Genes (20):
ELK1, MAPK3, JUN, PIK3CA, PIK3R1, HRAS, MAP2K1, SOS1, PTPN11, IRS1, IGF1, SRF, CSNK2A1, FOS, GRB2, SHC1, RAF1, IGF1R, MAPK8, RASA1

Link: http://cgap.nci.nih.gov/Pathways/BioCarta/h_igf1Pathway
